Disease: anaplastic thyroid carcinoma
Species: Xenopus laevis
Database: Alliance of Genome Resources disease annotations
Description: A thyroid gland carcinoma that is composed of undifferentiated cells.
Identifier: DOID:0080522
Synonyms: anaplastic thyroid cancer; anaplastic thyroid cancers; anaplastic thyroid carcinomas; thyroid gland anaplastic carcinoma; thyroid gland undifferentiated (anaplastic) carcinoma
Parent terms: is a thyroid gland carcinoma
Evidence codes: IEA electronic annotation

Associated genes (2):
- cbx7.L (chromobox 7 L homeolog): marker via orthology, IEA based on CBX7 (Hsa)
- cbx7.S (chromobox 7 S homeolog): marker via orthology, IEA based on CBX7 (Hsa)
